Organism: Homo sapiens
Source: ChEA3 tissue library, hematopoietic
Content: genes co-expressed with the factor in samples of this tissue

Co-expressed genes (300):
MSRB1P1, FKBP4P1, FAM228A, CAPN6, PCNAP4, RP11-329J18.4, WHR1B, POMT1, MTND6P5, ZNF90P1, XRN2, AC022819.1, MTND1P11, TMPRSS6, RP11-963H4.2, RP11-356O22.4, CAMK2N2, MTRF1L, DCPH1, QTRT2, RP1-39G22.4, RP11-154P18.2, AC010904.1, MTCYBP22, RP1-49C23.1,
SNORC, RP11-665E10.5, TCP11L1, HMGB3P5, CIMIP4, CYCSP38, DUSP7, IBTK, PHB1P7, RP11-475I24.7, AC009963.5, DIS3L, GYG1P3, INIP, ANXA9, RP11-382N13.4, BIN2P1, RPL34P21, SOD1P2, PLAC1, YWHAEP2, RP11-552E4.5, RP11-20I20.1, MTND5P28, RPS15AP27,
GYG1P1, CALN1, BNIP3P5, RP11-184I16.3, TAS2R62P, SORD, RPL31P56, RPL8P2, GUCY1B2, CERK, TBC1D3P1, SPMIP4, SMIM10, PAQR6, RPSAP72, AF146191.1, HMGN2P13, RP11-655M14.4, IQGAP2, EFL1P1, TM4SF19-DYNLT2B, FBXL6, RP11-413E6.11, RARRES2P4, MED31,
PRPS1L1, CIMAP3, SETP15, AC093106.4, CYP4F24P, RPL29P23, BCAN, CYP2T3P, RP11-46I8.4, COMMD2, CROCCP4, MAGED1, RP11-178D12.2, CTD-2576D5.2, KB-1582A10.1, TCF25, RP11-80I15.1, KRT8P39, MT1CP, NKAIN2, RPL23AP6, TMED10P1, RPS4XP13, HSPE1P8, UNC93B4,
REREP2Y, RNF34, FKBP14, UNC93B2, ALG1L9P, ZNF37CP, POM121L13P, IGLV3-9, VDAC2, BMPR1AP2, DEFB105B, SULT6B1, PGK2, PGDP1, LDOC1, TCTN2, CH17-60O17.5, RPL7L1P12, LMAN2L, HMGN2P27, TIMM23, SSPN, MTND3P22, RPS2P55, ZNF773,
IGHV4-31, RP11-644F5.15, SNX18P10, STIMATE, SWSAP1, BMS1P13, LAMTOR3, SPATC1, CTC-295J13.3, CHCHD2P9, RP3-481A17.1, IL9RP2, GLYATL1B, PIGZ, TRIM32, ZNF44, RP11-393B14.2, AC015849.14, TUNAR, RP11-665E10.3, CLUHP10, EXOSC5, IQCH, HMGN1P38, ZNF143,
ZNF573, AC079834.1, RP11-242D8.3, LIAS, ZNF256, MRPL42, CTD-2192J16.15, MAP2K6, KCNJ9, ALDOAP1, RSL24D1P11, CNPY2, ZNG1E, GS1-309P15.4, RPL5P6, SAMD11P1, BMPR1AP1, ATP6V1A, FRG1EP, ERO1A, RP11-404P21.9, ZNF248, TMEM126B, BATF3, RP4-595K12.1,
RP11-26J3.4, RBBP8, GINS1, TPI1P1, ANGPTL1, PRELID2, PTPN22, MT-CYB, RP11-51F16.8, PAX3, CTD-2319I12.10, RP5-828K20.1, TBC1D3F, AC138645.1, RPS2P4, FABP5P1, CRB2, EEF1A1P22, PARS2, TRIM55, SCOC, NCOR1P1, RP11-384B12.3, MRRF, RFFL,
RP11-1396O13.1, FRS3, MED1, COPS2, RP4-620F22.3, RPS12P2, ZNF232, OGA, ROCK1P1, OCLN, MEI1, XYLT1, ALOX15B, RPL34P18, CTC-260E6.9, BACE2, ELOA, DHRS4L1, SIAH3, TBC1D3L, LEKR1, IGHV4-55, CTDSPL2, RP11-320L11.2, FCF1P5,
BEX2, NPIPA7, AC098614.1, RPSAP9, RPL23AP49, RP11-895M11.2, MYEF2, TMPRSS11A, CHMP2A, MTND2P26, ZBTB7C, RPL34P27, RPL5P22, RIOK1, NPM1P33, HSPD1P1, RPL23AP64, ZNF268, NPM1P34, DPRXP4, RP11-864I4.1, FBXO22, PIGA, ETV7, SP140L,
SORD2P, SLC35E1P1, AL354822.1, RPL10P14, GHRH, GPR15, TTC12, AC083899.1, KLHL42, CTD-2313J17.3, EEF1AKMT2, EEF1A1P6, LYRM7, BTF3P10, CRYZ, TPI1P3, RP13-395E19.4, AC006386.1, AC012005.1, IFT88, RP11-3D23.1, CALM2P4, ZNF493, MAP7D3, RP13-401N8.3,
TSGA10IP, PSAT1P3, CCDC39, AC007318.5, B3GALNT1, CTD-2033A16.2, NAALAD2, YTHDF1, RP11-42O15.2, PPIAP30, SALL2, TIMM9, RPLP0P6, RPL7P23, EEF1A1P9, PDZD2, RPL7P9, CCDC66, MAPK10, ALKBH2, RPS4XP8, SLFN13, SYNJ2BP, MKRN4P, SNX20

Transcription factor: ZNF404 (zinc finger protein 404)
